Organism: Rattus norvegicus
Source: miEAA, GO Annotations indirect mature

microRNAs (4):
- rno-miR-1-3p
- rno-miR-15b-5p
- rno-miR-16-5p
- rno-miR-34a-5p

microRNA set: CD8-positive, alpha-beta T cell lineage commitment (GO:0043375)
